# Increased transitional B cell proportion

Organism: Homo sapiens
Source: Human Phenotype Ontology gene annotations

Abnormal increase of the transitional B cell subpopulation, commonly characterized as CD27-CD24hiCD38hi or CD27-IgMhiCD38hi, measured as percentage of total B cells in the blood, compared to a reference range for a given sex and age-group.

Genes with this phenotype in their diseases (6):
- ARHGEF1 (Rho guanine nucleotide exchange factor 1): immunodeficiency 62 (OMIM:618459, 2/2)
- IKZF2 (IKAROS family zinc finger 2): immunodysregulation with variable immunodeficiency and autoimmunity (OMIM:621233, 2/2)
- IRF1 (interferon regulatory factor 1): immunodeficiency 117 (OMIM:620668, 1/2)
- IRF4 (interferon regulatory factor 4): immunodeficiency 131 (OMIM:621097, 2/2)
- PIK3CD (phosphatidylinositol-4,5-bisphosphate 3-kinase catalytic subunit delta): immunodeficiency 14 (OMIM:615513, 14/16)
- PIK3R1 (phosphoinositide-3-kinase regulatory subunit 1): immunodeficiency 36 with lymphoproliferation (OMIM:616005, 3/4)

Identifier: HP:0030381
Synonyms: Increased proportion of CD19+CD38+IgM+ cells; Increased proportion of transitional B cells
Parent terms: is a Abnormal transitional B cell proportion
